# kinase activator activity

Organism: Candida tropicalis MYA-3404
Source: Gene Ontology annotations
Aspect: molecular function
Evidence codes: IEA electronic annotation

Binds to and increases the activity of a kinase, an enzyme which catalyzes of the transfer of a phosphate group, usually from ATP, to a substrate molecule.

Genes annotated directly (1):
- CTRG_03079 (uncharacterized protein): enables, IEA

Further genes annotated to more specific terms (2):
- CTRG_03949 (serine/threonine protein kinase)
- MOB2 (Mob2p)

Identifier: GO:0019209
Parent terms: is a enzyme activator activity; is a kinase regulator activity
Child terms with annotated genes: protein kinase activator activity (2)
